Organism: Homo sapiens
Source: DisGeNET, all sources
Class: Mental or Behavioral Dysfunction

Score 0.3 or more (2):
HTR4, NOTCH4

Score below 0.1, mostly text-mined (21):
COMT, ACACA, ADRA2C, BLVRB, CRP, CYP2D7, CYP2D6, DRD4, GSTT1, NRG1, HTR2A, HTR3A, WNK3, SLC6A3, VEGFA, SELENBP1, BMS1, DISC1, C9orf72, ECT, LOC107987479

Disease: Treatment-resistant schizophrenia
UMLS: C3544321
